Gene list: Polyps
Species: Homo sapiens
Database: Harmonizome dataset DisGeNET Gene-Phenotype Associations
Link: https://www.disgenet.org/browser/0/1/0/C0032584
Set type: phenotype
Association: gene-phenotype associations curated from genetic association studies
Measurement: genetic association by data aggregation from genome-wide association and other genetic association studies

Genes (367):
NFKB1, C3, NME1, CD86, SOCS1, MT-CO1, POU5F1, ADGRE1, NOD2, TFF2, FOXP3, TACR1, LGALS1, ADRA1A, GPR17, GPER1, RAF1, EIF4E, PIP, CCN2, PLA2G1B, HSP90AA1, CTNNB1, RELA, KRT20,
ROPN1L, POU2F1, IL21, COL26A1, MBTPS1, VIM, RUNX3, HSD11B2, PRB1, DNMT3B, DIO2, CDKN2B, LRG1, PDGFRA, ASIP, XRCC1, ZMYND10, SRC, VDR, APC, HLA-DRA, KNG1, ARHGEF7, ODC1, SCGB1A1,
TNFRSF8, IL33, TRPM7, ZEB1, COL11A1, IL17RC, DCTN4, TICAM1, NRAS, ESR2, TRAF3IP2, VEGFA, MUC5B, TAC1, ACVR2B, VCAM1, HPSE, TNFSF13B, DTX1, ACVRL1, SLC26A3, MT-CO2, KRAS, MMP1, JUN,
SOD1, IL22, BRS3, GPR42, CALR, BPIFA1, IRF5, DBP, KHDRBS1, HRAS, IL31, PTGER3, SQSTM1, LCN2, SOX9, CEACAM7, PPARD, PALM, PARP1, NAT1, SLC22A3, AURKB, MUC2, SHBG, MTHFR,
GNAS, TLR4, HFE, TGFB1, SYT1, HADHA, NOS2, PANX1, ATG5, HLA-G, PYCARD, MGMT, MUC1, SLC22A4, MSH3, EREG, FZD10, CXCR4, HPS1, ALOX15, MYC, PRKN, PROM1, MSLN, SEPTIN9,
ASCC1, SOX2, SNAI1, MRC1, CXCL8, MFAP5, NT5C2, IL6, PDPN, WNT2, IGFBP3, CYP19A1, CCL24, SMAD9, CDC73, ERV3-1, IL4, NAT2, MARCHF6, HUNK, IL17A, TAOK1, ILK, MIA, HIC1,
LRPAP1, PIAS1, CD68, CCND1, SOCS2, EGF, PAEP, CXCR6, FANCB, GORASP1, HDAC2, DECR1, ADI1, FIP1L1, IL13, TGFBR1, MMP3, NAGLU, CD34, HTT, WIF1, ADGRV1, GUCY2C, FGFR4, CD40,
OGG1, PPARG, NDUFAB1, CDKN1A, PRKAA2, TLR2, CCL11, BCL6, TNFSF8, YWHAZ, TLR3, MSH2, VSIG1, GTF2H1, PLK2, SFRP4, EDNRA, MAT1A, ARSA, PRDM5, CDH1, MUC5AC, NUP62, SEMA3F, SERPINE1,
CCHCR1, ELP3, SCGB2A2, FGL1, MLH1, TIPE2, PLXNA2, RPL29, AXIN2, KIT, CSF2, PTGS2, HMGA1, SFRP2, FMO3, MKI67, MUC6, FFAR2, CDKN2A, LGR5, ZNF148, MET, GREM1, PTEN, MYDGF,
TNFRSF1A, PCNA, STAT3, ANXA10, MSH6, CEACAM5, ESR1, SLPI, IL17F, TFF3, IL5, AGTR1, ESD, FGF2, BRAF, TP53, F3, IFITM1, STAT6, DCLK1, TAS2R38, NBAS, IL10, ELAVL1, ADH1C,
TMEM132A, PDE5A, CRP, TRIM21, TMPRSS15, CEACAM3, PPM1L, PTGIS, SELENBP1, CDK4, MUC17, DLGAP2, TLR7, VEGFD, ADAM33, HDAC1, SCN7A, TNFSF13, IL25, PTGER4, CDX1, GAST, SOD3, MDM2, MAP1LC3B,
PSG2, TLR9, AZGP1, PAK1, SPINK5, BCL2, F11, EVA1C, IFNG, AFAP1, FAP, IGFBP7, IL1B, WNK1, HPGD, CEACAM1, SPP1, CTBP2, E2F1, SHH, TFF1, G6PD, DEFA5, CYP24A1, BMPR1A,
CALD1, PIK3CA, MMP2, SLC22A1, RNF43, SIRT1, A1CF, WNT5A, EGFR, RAG2, PTGDS, LPAR2, MIB1, AP3B1, ERBB2, HNF4A, PRKAB1, INS, PTGS1, CYSLTR1, MUC8, ASPM, VEGFC, AHR, ASPA,
MTOR, MMP9, CCL17, CALB2, IGF1, CYP27B1, SAA1, SEMA3A, NR3C1, DICER1, ADRA2B, TNF, GLP2R, ACKR3, ALX4, PRDX2, NR1H4, MUTYH, MT1E, P2RX7, ERVW-1, F11R, MAPK3, ERBB3, TWIST1,
GPT, RNPEP, PRKAA1, JAG1, POSTN, PLB1, ALDH2, SAA2, STK11, PGR, CRLF2, SSTR4, SMAD4, MS4A1, CKB, PLA2G2A, CEBPA
